Set: HOXB4
Species: Homo sapiens
Database: Harmonizome dataset Pathway Commons Protein-Protein Interactions
Description: homeobox B4. This gene is a member of the Antp homeobox family and encodes a nuclear protein with a homeobox DNA-binding domain. It is included in a cluster of homeobox B genes located on chromosome 17. The encoded protein functions as a sequence-specific transcription factor that is involved in development. Intracellular or ectopic expression of this protein expands hematopoietic stem and progenitor cells in vivo and in vitro, making it a potential candidate for therapeutic stem cell expansion. [provided by RefSeq, Jul 2008] (NCBI Entrez Gene Database, 3214)
Link: http://www.ncbi.nlm.nih.gov/gene/3214
Set type: interacting protein
Association: protein-protein associations from low-throughput or high-throughput protein-protein interaction data
Measurement: association by data aggregation

Genes (6):
- CUL4A (cullin 4A)
- EP300 (EP300 lysine acetyltransferase)
- CREBBP (CREB binding lysine acetyltransferase)
- MEIS1 (Meis homeobox 1)
- RBX1 (ring-box 1)
- DDB1 (damage specific DNA binding protein 1)
